GO term: argininosuccinate synthase activity
Species: Danio rerio
Database: Gene Ontology annotations
Description: Catalysis of the reaction: ATP + L-citrulline + L-aspartate = AMP + diphosphate + (N(omega)-L-arginino)succinate.
Identifier: GO:0004055
Parent terms: is a ligase activity, forming carbon-nitrogen bonds
Aspect: molecular function
Evidence codes: IBA biological aspect of ancestor; IEA electronic annotation; ISS sequence or structural similarity

Genes annotated directly (1):
- ass1 (argininosuccinate synthase 1): enables, IEA; ISS; IBA
